Disease: retinitis pigmentosa 9
Species: Xenopus tropicalis
Database: Alliance of Genome Resources disease annotations
Description: A retinitis pigmentosa that has material basis in mutation in the RP9 gene on chromosome 7p14.
Identifier: DOID:0110387
Synonyms: RP9; RP9-RELATED CONDITION
Parent terms: is a autosomal dominant disease; is a retinitis pigmentosa
Evidence codes: IEA electronic annotation

Associated genes (1):
- rp9 (retinitis pigmentosa 9 (autosomal dominant)): implicated via orthology, IEA based on RP9 (Hsa)
